Set: GOMF_GROWTH_FACTOR_ACTIVITY
Species: Homo sapiens
Database: MSigDB 2026.2.Hs, GO molecular function
Description: growth factor activity
Exact source: GO:0008083

Members (139):
ADA2, AGT, AMBN, AMELX, AMH, ANGPTL3, AREG, ARTN, BDNF, BMP10, BMP15, BMP2, BMP3, BMP4, BMP5, BMP6, BMP7, BMP8A, BMP8B, BTC, CDNF, CLCF1, CLEC11A, CNTF, CRIPTO,
CRIPTO3, CSF1, CSF2, CSF3, CSH1, CSH2, CSHL1, CSPG5, CXCL1, DKK1, EGF, ENDOU, EPGN, EREG, F2, FGF1, FGF10, FGF11, FGF12, FGF13, FGF14, FGF16, FGF17, FGF18, FGF19,
FGF2, FGF20, FGF21, FGF22, FGF23, FGF3, FGF4, FGF5, FGF6, FGF7, FGF8, FGF9, GDF1, GDF10, GDF11, GDF15, GDF2, GDF3, GDF5, GDF6, GDF7, GDF9, GDNF, GH1, GH2,
GKN1, GRN, HBEGF, HGF, IGF1, IGF2, IL10, IL11, IL12A, IL12B, IL2, IL3, IL4, IL5, IL6, IL7, IL9, INHA, INHBA, INHBB, INHBC, INHBE, JAG1, JAG2, LACRT,
LEFTY1, LEFTY2, LIF, MANF, MDK, MSTN, NENF, NGF, NODAL, NRG1, NRG3, NRTN, NTF3, NTF4, OSGIN1, OSGIN2, OSM, PDGFA, PDGFB, PDGFC, PDGFD, PGF, PSPN, PTN, RABEP1,
RABEP2, REG1A, REG1B, REG3A, REG3G, TGFA, TGFB1, TGFB2, TGFB3, THPO, VEGFA, VEGFB, VEGFC, VEGFD
